Set: platelet-derived growth factor receptor signaling pathway (GO:0048008)
Species: Danio rerio
Database: FishEnrichr library GO Biological Process GeneRIF Predicted zscore
Set type: genes predicted for the term from their co-expression with genes already linked to it

Genes (110):
- spry4 (sprouty homolog 4 (Drosophila))
- il6st (interleukin 6 cytokine family signal transduce)
- col4a5 (collagen type IV alpha 5 chain)
- pitx3 (paired-like homeodomain 3)
- serpinh1b (serpin peptidase inhibitor, clade H (heat shock protein 47), member 1b)
- itgb1a (integrin subunit beta 1a)
- nes (nestin)
- mmp15a (matrix metallopeptidase 15a)
- wls (Wnt ligand secretion mediator)
- sox9a (SRY-box transcription factor 9a)
- pdgfrb (platelet-derived growth factor receptor, beta polypeptide)
- hapln1a (hyaluronan and proteoglycan link protein 1a)
- ephb4b (eph receptor B4b)
- ccdc80 (coiled-coil domain containing 80)
- igf2bp1 (insulin like growth factor 2 mRNA binding protein 1)
- amotl2a (angiomotin like 2a)
- mdka (midkine a)
- hes1 (hes family bHLH transcription factor 1)
- nr2f1a (nuclear receptor subfamily 2, group F, member 1a)
- pdgfra (platelet-derived growth factor receptor, alpha polypeptide)
- meis1b (Meis homeobox 1 b)
- myo1b (myosin IB)
- mmp14b (matrix metallopeptidase 14b (membrane-inserted))
- boc (BOC cell adhesion associated, oncogene regulated)
- egfra (epidermal growth factor receptor a (erythroblastic leukemia viral (v-erb-b) oncogene homolog, avian))
- cxcl18b (chemokine (C-X-C motif) ligand 18b)
- foxc1a (forkhead box C1a)
- krt8 (keratin 8)
- vclb (vinculin b)
- col1a1b (collagen, type I, alpha 1b)
- frem3 (Fras1 related extracellular matrix 3)
- gli2b (GLI family zinc finger 2b)
- scube3 (signal peptide, CUB domain, EGF-like 3)
- myh10 (myosin, heavy chain 10, non-muscle)
- gli1 (GLI family zinc finger 1)
- lbx2 (ladybird homeobox 2)
- sfrp2 (secreted frizzled-related protein 2)
- sparc (secreted protein, acidic, cysteine-rich (osteonectin))
- col4a6 (collagen, type IV, alpha 6)
- ackr3b (atypical chemokine receptor 3b)
- socs3a (suppressor of cytokine signaling 3a)
- lmx1ba (LIM homeobox transcription factor 1, beta a)
- ednraa (endothelin receptor type Aa)
- dla (deltaA)
- lum (lumican)
- jag1b (jagged canonical Notch ligand 1b)
- hmcn2 (hemicentin 2)
- quob (quattro b)
- fn1b (fibronectin 1b)
- yap1 (Yes1 associated transcriptional regulator)
- fermt2 (FERM domain containing kindlin 2)
- adgrg6 (adhesion G protein-coupled receptor G6)
- fn1a (fibronectin 1a)
- itga8 (integrin subunit alpha 8)
- tgfb3 (transforming growth factor, beta 3)
- cyp26b1 (cytochrome P450 family 26 subfamily B member 1)
- zeb1b (zinc finger E-box binding homeobox 1b)
- col18a1a (collagen type XVIII alpha 1 chain a)
- adgra2 (adhesion G protein-coupled receptor A2)
- ltbp3 (latent transforming growth factor beta binding protein 3)
- lamb1a (laminin subunit beta 1a)
- hspg2 (heparan sulfate proteoglycan 2)
- vgll4b (vestigial-like family member 4b)
- tbx2b (T-box transcription factor 2b)
- creb3l2 (cAMP responsive element binding protein 3 like 2)
- cdon (cell adhesion associated, oncogene regulated)
- fosl2 (FOS like 2, AP-1 transcription factor subunit)
- sox5 (SRY-box transcription factor 5)
- plod1a (procollagen-lysine, 2-oxoglutarate 5-dioxygenase 1a)
- dpt (dermatopontin)
- fzd2 (frizzled class receptor 2)
- col12a1b (collagen, type XII, alpha 1b)
- foxc1b (forkhead box C1b)
- cemip2 (cell migration inducing hyaluronidase 2)
- erbb2 (erb-b2 receptor tyrosine kinase 2)
- frem1b (Fras1 related extracellular matrix 1b)
- mmp14a (matrix metallopeptidase 14a (membrane-inserted))
- pkd2 (polycystic kidney disease 2)
- col1a1a (collagen, type I, alpha 1a)
- fbn3 (fibrillin 3)
- sulf1 (sulfatase 1)
- fgfr2 (fibroblast growth factor receptor 2)
- crabp2a (cellular retinoic acid binding protein 2, a)
- jam3b (junctional adhesion molecule 3b)
- col2a1b (collagen, type II, alpha 1b)
- sdc4 (syndecan 4)
- zbtb16a (zinc finger and BTB domain containing 16a)
- cdh2 (cadherin 2, type 1, N-cadherin (neuronal))
- klf6a (KLF transcription factor 6a)
- gna12a (G protein subunit alpha 12a)
- sdc2 (syndecan 2)
- acvrl1 (activin A receptor like type 1)
- piezo1 (piezo type mechanosensitive ion channel component 1 (Er blood group))
- smad1 (SMAD family member 1)
- il4r.1 (interleukin 4 receptor, tandem duplicate 1)
- igf2b (insulin like growth factor 2b)
- myo1cb (myosin Ic, paralog b)
- epha4a (eph receptor A4a)
- tgfb1a (transforming growth factor, beta 1a)
- mmp2 (matrix metallopeptidase 2)
- kdm6ba (lysine demethylase 6Ba)
- efemp2a (EGF-like fibulin extracellular matrix protein 2a)
- jdp2b (Jun dimerization protein 2b)
- col12a1a (collagen, type XII, alpha 1a)
- mmp15b (matrix metallopeptidase 15b)
- gli2a (GLI family zinc finger 2a)
- dusp6 (dual specificity phosphatase 6)
- slit3 (slit homolog 3 (Drosophila))
- inppl1a (inositol polyphosphate phosphatase like 1a)
- lrp5 (low density lipoprotein receptor-related protein 5)
